# geleophysic dysplasia 3

Organism: Rattus norvegicus
Source: Rat Genome Database disease ontology annotations
Evidence codes: ISO sequence orthology

A geleophysic dysplasia that has material basis in heterozygous mutation in the LTBP3 gene on chromosome 11q13.1.

Genes annotated directly (1):
- Ltbp3 (latent transforming growth factor beta binding protein 3): ISO from OMIM; ISO from ClinVar PMID:25741868

Identifier: DOID:0111727
Synonyms: GPHYSD3
Parent terms: is a autosomal dominant disease; is a geleophysic dysplasia
